Organism: Homo sapiens
Source: Harmonizome dataset NURSA Protein Complexes
Set type: protein complex
Association: protein-protein complex associations by identification of protein in complex recovered using IP-MS
Measurement: protein complex by immuno-precipitation followed by mass spectrometry

Genes (74):
ACTC1, ACTG1, ARID4A, ARID4B, BBX, BCKDHA, BRMS1, BRMS1L, CDC5L, DBT, DSP, EEF1A1, FLG2, FLNA, FLNB, FOXK1, FOXK2, H2AC15, H2BC17, HDAC1, HDAC2, HNRNPK, HNRNPM, HNRNPR, HRNR,
HSPA1A, HSPA1L, HSPA5, HSPA6, HSPA8, HSPA9, HSPB1, ING1, ING2, KIF2A, KLF16, LMNA, MAD1L1, MAX, MDC1, MKI67, NOLC1, NONO, NUMA1, ORC1, PDHB, PHF23, POLR1A, PSME3, PSME3IP1,
RBBP7, RCOR1, S100A9, SAMD1, SAP130, SAP30, SIN3A, SINHCAF, SMARCA4, SMARCC2, SNRPD3, SPTAN1, SPTBN1, SUDS3, TCOF1, TNRC18, TPR, TRA2A, TRIP13, TUBA1B, TUBA3C, UBC, UBR5, WDHD1

Set: BL2728 (SIN3A)
